Gene list: PMC11206879__F3
Species: Homo sapiens
Database: Harmonizome dataset PFOCR Pathway Figure Associations 2024
Description: Alterations in major signaling pathways that have been identified in OS development and metastasis: PI3K/AKT/mTOR, JAK/STAT, Wnt/Beta-catenin, NOTCH, Hedgehog/Gli, TGFB, MAPK, and receptor tyrosine kinases (RTKs) (Pathway Figure Optical Character Recognition, )
Study: PMC11206879
Link: https://pfocr.wikipathways.org/figures/PMC11206879__F3.html
Set type: pathway
Association: protein-pathway associations extracted from figures in published literature
Measurement: association by literature curation

Genes (17):
PTEN, SMAD3, LRP6, CAT, MTOR, SMAD6, HES1, STAT3, SUFU, SMAD4, SMO, GRB2, SHH, VGF, SMAD7, PTCH1, LRP5
